Gene list: male response to contact defective WBPhenotype:0004004
Species: Caenorhabditis elegans
Database: WormEnrichr library Phenotypes WormBase 2018
Set type: genes associated with a phenotype

Genes (25):
- klp-6 (Kinesin-like protein)
- cwp-5 (Coexpressed With Polycystins)
- che-3 (Cytoplasmic dynein 2 heavy chain 1)
- kin-10 (Casein kinase II subunit beta)
- osm-5 (Intraflagellar transport protein 88 homolog)
- lov-3
- nphp-1 (Nephrocystin-1-like protein)
- xbx-1 (Cytoplasmic dynein 2 light intermediate chain 1)
- nphp-4 (uncharacterized protein)
- osm-6 (Intraflagellar transport protein 52 C-terminal domain-containing protein)
- kin-3 (Casein kinase II subunit alpha)
- mab-21 (Protein male abnormal 21)
- cod-3
- daf-10 (Intraflagellar transport protein 122 homolog)
- cil-5
- pkd-2 (Polycystin-2)
- ccpp-1 (Cytosolic carboxypeptidase 1)
- asg-2 (putative ATP synthase subunit g 2, mitochondrial)
- osm-1 (Intraflagellar transport protein osm-1)
- atp-2 (ATP synthase subunit beta, mitochondrial)
- lov-1 (Location of vulva defective 1)
- pdfr-1 (Calcitonin receptor-like protein 1)
- daf-19 (RFX-like transcription factor daf-19)
- asb-1 (ATP synthase F(0) complex subunit B1, mitochondrial)
- pdf-1 (Pigment dispersing factor homolog pdf-1)
